Relations of Homo sapiens ARAP2 in MSigDB transcription factor motif sets, through Pathway Commons

ARAP2 has its expression controlled by CEBPA; GATA1; GATA6; JUN; MEF2A; POU2F1; STAT3; TCF3; ZEB1.